# Nasal septum perforation

Organism: Homo sapiens
Source: Human Phenotype Ontology gene annotations

A full-thickness defect of the nasal septum.

Genes with this phenotype in their diseases (1):
- STING1 (stimulator of interferon response cGAMP interactor 1): STING-associated vasculopathy with onset in infancy (OMIM:615934, 4/6)

Identifier: HP:0033434
Synonyms: Nasal-septum perforation; Perforation of the nasal septum
Parent terms: is a Abnormal nasal septum morphology
